Organism: Homo sapiens
Source: DisGeNET, curated associations
Class: Disease or Syndrome

Associated genes (6):
- PRLR (prolactin receptor): score 0.76; CTD, ORPHANET, UNIPROT; 1 papers
- DRD2 (dopamine receptor D2): score 0.60; CTD; 2 papers
- PRL (prolactin): score 0.60; CTD; 4 papers
- GAD1 (glutamate decarboxylase 1): score 0.30; CTD; 1 papers
- GNRH1 (gonadotropin releasing hormone 1): score 0.30; CTD; 1 papers
- LHB (luteinizing hormone subunit beta): score 0.30; CTD; 1 papers

Disease: Hyperprolactinemia
UMLS: C0020514
